Organism: Mus musculus
Source: TransmiR v3, ChIP-seq

Level 1: binding at a predicted promoter (76):
mmu-let-7a-2, mmu-mir-100, mmu-mir-101c, mmu-mir-106b, mmu-mir-10a, mmu-mir-10b, mmu-mir-12181, mmu-mir-12182, mmu-mir-12183, mmu-mir-12195, mmu-mir-12196, mmu-mir-12197, mmu-mir-12198, mmu-mir-12201, mmu-mir-125b-1, mmu-mir-125b-2, mmu-mir-129-2, mmu-mir-135a-2, mmu-mir-146a, mmu-mir-151, mmu-mir-1907, mmu-mir-1933, mmu-mir-1941, mmu-mir-1942, mmu-mir-196a-1,
mmu-mir-1970c, mmu-mir-204, mmu-mir-22, mmu-mir-25, mmu-mir-3058, mmu-mir-3074-1, mmu-mir-3093, mmu-mir-30a, mmu-mir-3105, mmu-mir-32, mmu-mir-338, mmu-mir-345, mmu-mir-3473e, mmu-mir-3962, mmu-mir-5104b, mmu-mir-5113, mmu-mir-5128, mmu-mir-5623, mmu-mir-6236, mmu-mir-6346, mmu-mir-6399, mmu-mir-6406, mmu-mir-6407, mmu-mir-6416, mmu-mir-6420,
mmu-mir-670, mmu-mir-680-3, mmu-mir-684-2, mmu-mir-6896, mmu-mir-692-1, mmu-mir-6930, mmu-mir-6938, mmu-mir-6950, mmu-mir-6951, mmu-mir-6996, mmu-mir-7005, mmu-mir-7011, mmu-mir-7050, mmu-mir-7054, mmu-mir-7061, mmu-mir-7062, mmu-mir-7063, mmu-mir-721, mmu-mir-7661, mmu-mir-7671, mmu-mir-7678, mmu-mir-7681, mmu-mir-7688, mmu-mir-8110, mmu-mir-9-1,
mmu-mir-93

Level 2: binding at a promoter supported by high-throughput data (35):
mmu-mir-1192, mmu-mir-143, mmu-mir-145a, mmu-mir-1938, mmu-mir-1956, mmu-mir-199a-1, mmu-mir-199a-2, mmu-mir-207, mmu-mir-210, mmu-mir-214, mmu-mir-21a, mmu-mir-26b, mmu-mir-301a, mmu-mir-3061, mmu-mir-3075, mmu-mir-30d, mmu-mir-33, mmu-mir-5122, mmu-mir-5124a, mmu-mir-5130, mmu-mir-615, mmu-mir-6541, mmu-mir-664, mmu-mir-6913, mmu-mir-6916,
mmu-mir-6949, mmu-mir-6952, mmu-mir-6958, mmu-mir-6967-1, mmu-mir-6967-2, mmu-mir-6979, mmu-mir-6984, mmu-mir-7037, mmu-mir-8098, mmu-mir-92b

Transcription factor: Smarca2 (SWI/SNF related BAF chromatin remodeling complex subunit ATPase 2)
